Phenotype: Posterior uveitis
Species: Homo sapiens
Database: Human Phenotype Ontology gene annotations
Description: Inflammation of the uveal tract in which the primary site of inflammation is the retina or choroid.
Identifier: HP:0012123
Synonyms: Choroiditis
Parent terms: is a Uveitis

Genes with this phenotype in their diseases (6):
- MALT1 (MALT1 paracaspase): MALT lymphoma (ORPHA:52417, occasional)
- IGH (immunoglobulin heavy locus): MALT lymphoma (ORPHA:52417, occasional)
- FOXP1 (forkhead box P1): MALT lymphoma (ORPHA:52417, occasional)
- NOD2 (nucleotide binding oligomerization domain containing 2): Blau syndrome (ORPHA:90340, very frequent)
- BCL10 (BCL10 immune signaling adaptor): MALT lymphoma (ORPHA:52417, occasional)
- BIRC3 (baculoviral IAP repeat containing 3): MALT lymphoma (ORPHA:52417, occasional)
